cytoplasm (part 2 of 4)
Saccharomyces cerevisiae S288C, Gene Ontology annotations

The contents of a cell excluding the plasma membrane and nucleus, but including other subcellular structures.

Identifier: GO:0005737
Parent terms: is a cellular anatomical structure; part of intracellular anatomical structure
Child terms with annotated genes: cytoplasmic ubiquitin ligase complex (12); protein phosphatase type 1 complex (14); cytoplasmic exosome (RNase complex) (10); phagophore assembly site (49); mitochondrion (1284); vacuole (534); endoplasmic reticulum (713); endoplasmic reticulum-Golgi intermediate compartment (25); Golgi apparatus (322); cytosol (1720); eukaryotic translation initiation factor 2 complex (4); eukaryotic translation initiation factor 2B complex (5); eukaryotic translation initiation factor 3 complex (8); eukaryotic translation elongation factor 1 complex (5); nascent polypeptide-associated complex (4); cytoplasmic microtubule (17); cell cortex (198); alpha,alpha-trehalose-phosphate synthase complex (UDP-forming) (4); acetolactate synthase complex (2); anthranilate synthase complex (2); carbamoyl-phosphate synthase complex (2); protein farnesyltransferase complex (2); Rab-protein geranylgeranyltransferase complex (4); acetyl-CoA carboxylase complex (1); phenylalanine-tRNA ligase complex (2); eukaryotic translation initiation factor 4F complex (5); methionyl glutamyl tRNA synthetase complex (3); translation release factor complex (2); membrane coat (36); SNARE complex (27); PAN complex (2); cytoplasmic vesicle (307); N-terminal protein acetyltransferase complex (9); G-protein beta/gamma-subunit complex (2); Cvt complex (4); Atg12-Atg5-Atg16 complex (3); proteasome storage granule (22); pICln-Sm protein complex (5); SMN-Sm protein complex (3); Sid2-Mob1 complex (3); cytoplasmic ribonucleoprotein granule (140); microbody (147); glycogen granule (2); RAVE complex (3); multi-eIF complex (10); tricarboxylic acid cycle heteromeric enzyme complex (9); perinuclear region of cytoplasm (34); signal recognition particle (7); Ski complex (3); phagophore (8); cytosolic translation preinitiation complex (18); phosphopantothenoylcysteine decarboxylase complex (3); Myo2p-Vac17p-Vac8p transport complex (3); cytoplasmic region (9); iron-sulfur cluster assembly complex (26); Atg1/ULK1 kinase complex (6); HSP90-CDC37 chaperone complex (1)
Aspect: cellular component
Further genes annotated only to more specific terms: 2362
Evidence codes: EXP inferred from experiment; HDA high-throughput direct assay; IBA biological aspect of ancestor; IC inferred by curator; IDA direct assay; IEA electronic annotation; IGI genetic interaction; IMP mutant phenotype; IPI physical interaction; ISA sequence alignment; ISS sequence or structural similarity; NAS non-traceable author statement; RCA reviewed computational analysis; TAS traceable author statement

Genes annotated directly, continued:
- GPP1: located in, HDA PMID:14562095; IDA PMID:27385335; IEA
- GPP2 (glycerol-1-phosphatase GPP2): located in, HDA PMID:14562095; IEA
- GPT2: located in, HDA PMID:11914276
- GPX2: located in, HDA PMID:14562095; IDA PMID:21763276; IEA
- GRE1: located in, HDA PMID:11914276; HDA PMID:14562095; IEA
- GRE2: located in, IDA PMID:12206772; IEA
- GRE3: located in, HDA PMID:14562095; IEA
- GRH1: located in, IDA PMID:10417390; HDA PMID:11914276; IEA
- GRR1: is active in, IBA | located in, IDA PMID:11080155
- GRS1: is active in, IBA | located in, IMP PMID:10874035; IEA
- GRS2: is active in, IBA | located in, HDA PMID:14562095; IDA PMID:21877692; IEA
- GRX1: is active in, IBA | located in, HDA PMID:11914276; HDA PMID:14562095; IEA
- GRX2: is active in, IBA | located in, EXP PMID:11958675; EXP PMID:16606613; IEA
- GRX3: located in, NAS PMID:32910989
- GRX4: located in, NAS PMID:32910989
- GRX7: is active in, IBA | located in, NAS PMID:32910989
- GRX8 (glutathione-disulfide reductase GRX8): located in, HDA PMID:14562095; IEA
- GSF2: located in, HDA PMID:11914276
- GSH1: located in, IDA PMID:2184310
- GSH2: located in, TAS PMID:19345220
- GSP1: is active in, IBA | located in, IDA PMID:11024003
- GSP2: is active in, IBA | located in, ISA PMID:8455603
- GSY1: is active in, IBA | located in, HDA PMID:14562095; HDA PMID:22842922
- GSY2: is active in, IBA | located in, HDA PMID:11914276; HDA PMID:14562095; IDA PMID:20555403; HDA PMID:22842922
- GTO3: is active in, IBA | located in, IDA PMID:16936141; IEA
- GTR1: located in, IDA PMID:10388807
- GTR2: located in, IDA PMID:10388807; IDA PMID:11073942
- GUD1: located in, HDA PMID:14562095; IEA
- GUK1: is active in, IBA | located in, HDA PMID:14562095
- GUS1: located in, HDA PMID:14562095; IDA PMID:23222640; IEA
- GUT1: located in, HDA PMID:14562095; IEA
- GVP36 (Gvp36p): located in, HDA PMID:14562095
- GYL1: located in, HDA PMID:14562095; IEA
- GYP1 (GTPase-activating protein GYP1): located in, IDA PMID:35134079
- GYP5: located in, HDA PMID:22842922; IEA
- GYP6: located in, IDA PMID:35134079; IEA
- GYP7: located in, HDA PMID:14562095; IDA PMID:35134079; IEA
- GYP8: located in, IDA PMID:12189143
- HAA1: located in, HDA PMID:22842922
- HAL1: located in, IDA PMID:1505513; IEA
- HAM1: located in, HDA PMID:14562095; IEA
- HAT1 (histone acetyltransferase catalytic subunit HAT1): located in, IDA PMID:8858151; IDA PMID:9575221; IEA
- HAT2: is active in, IBA | located in, IDA PMID:8858151; IDA PMID:9575221; IEA
- HBN1: located in, HDA PMID:14562095; IEA
- HBS1: located in, HDA PMID:14562095; IEA
- HCH1: located in, HDA PMID:14562095; IEA
- HCM1: located in, IDA PMID:20847055; IEA
- HEK2: is active in, IBA | located in, IDA PMID:11867544; IEA
- HEL2: located in, HDA PMID:14562095; IEA
- HEM12: located in, HDA PMID:14562095; EXP PMID:2180703; IEA
- HEM13: is active in, IBA | located in, EXP PMID:3516695; IEA
- HEM2: located in, HDA PMID:14562095
- HEM3: is active in, IBA | located in, HDA PMID:14562095
- HER1: located in, HDA PMID:14562095; IEA
- HFA1: located in, HDA PMID:22842922
- HGH1: located in, HDA PMID:14562095; HDA PMID:22842922; IEA
- HIS2: located in, HDA PMID:14562095
- HIS4: located in, HDA PMID:14562095
- HIS5: located in, HDA PMID:14562095
- HIS6: located in, HDA PMID:14562095; IEA
- HIS7: located in, IC PMID:14190241
- HIT1: located in, HDA PMID:14562095
- HLR1: located in, HDA PMID:14562095; IEA
- HMF1 (putative isoleucine biosynthesis protein HMF1): located in, IDA PMID:11442631; IEA
- HMO1: located in, IDA PMID:8969238
- HMS2: located in, HDA PMID:14562095; IEA
- HNT1: located in, HDA PMID:11914276; HDA PMID:14562095
- HNT2: located in, HDA PMID:14562095; IEA
- HNT3: located in, HDA PMID:14562095; HDA PMID:22842922; IEA
- HOG1: is active in, IBA | located in, IDA PMID:10817757; HDA PMID:11914276; IEA
- HOM2: located in, HDA PMID:14562095
- HOM3: located in, HDA PMID:14562095
- HOM6: located in, HDA PMID:14562095
- HOS2: located in, HDA PMID:22842922
- HOS3: located in, HDA PMID:11914276
- HPA2: located in, HDA PMID:11914276
- HPA3: located in, HDA PMID:14562095; IEA
- HPM1: located in, HDA PMID:14562095; IEA
- HPT1 (hypoxanthine phosphoribosyltransferase): located in, HDA PMID:14562095; IEA
- HRB1 (mRNA-binding protein): is active in, IBA | located in, EXP PMID:14676199; EXP PMID:24452287; IDA PMID:9499403; IEA
- HRK1: located in, HDA PMID:14562095; IEA
- HRP1: located in, IDA PMID:9334319; EXP PMID:9499403; IEA
- HRR25: is active in, IBA | located in, HDA PMID:24390141; IEA
- HRT1: located in, IDA PMID:11080155; IEA
- HSC82: located in, HDA PMID:14562095; IEA
- HSL7: located in, HDA PMID:22842922
- HSM3: located in, HDA PMID:14562095; IEA
- HSP104: is active in, IBA | located in, IDA PMID:10467108; HDA PMID:22842922; IEA
- HSP12: located in, HDA PMID:14562095
- HSP26: located in, HDA PMID:11914276; IDA PMID:2645298
- HSP42: located in, HDA PMID:11914276; HDA PMID:22842922
- HSP82: located in, HDA PMID:11914276; HDA PMID:14562095; IDA PMID:27385335; IDA PMID:32920053; 1 more
- HST2: located in, IDA PMID:11226170; IEA
- HST4: located in, HDA PMID:14562095; IDA PMID:26158509
- HSV2: located in, IDA PMID:15103325; IEA
- HTC1: is active in, IBA | located in, HDA PMID:14562095; IEA
- HTS1: located in, IMP PMID:3521891; IEA
- HUA1: is active in, IBA | located in, IDA PMID:11489916; HDA PMID:11914276; IEA
- HUA2: located in, HDA PMID:14562095; IEA
- HUG1: located in, HDA PMID:14562095; IEA
- HUL5: located in, HDA PMID:14562095
- HXK1: located in, IDA PMID:11254124
- HYP2: located in, EXP PMID:10229683; EXP PMID:11861547; HDA PMID:11914276; IEA
- HYR1: located in, EXP PMID:14562095; IEA
- IAT4: located in, HDA PMID:14562095; IEA
- ICL1 (isocitrate lyase 1): located in, EXP PMID:20457600; IDA PMID:8870676; IDA PMID:9370278; IEA
- IDI1 (isopentenyl-diphosphate delta-isomerase IDI1): located in, HDA PMID:14562095; IEA
- IDP3: located in, HDA PMID:11914276; IDA PMID:15001388
- IDS2: is active in, HDA PMID:14562095 | located in, HDA PMID:14562095
- IGD1: located in, HDA PMID:14562095; IEA
- IGO1: is active in, IBA | located in, HDA PMID:14562095
- IGO2: is active in, IBA | located in, HDA PMID:14562095; IEA
- IKI1: located in, IDA PMID:12139626; EXP PMID:15780940; IEA
- IKI3: located in, IDA PMID:12139626; EXP PMID:15780940; EXP PMID:24750273; IEA
- IMA3: located in, HDA PMID:14562095; IEA
- IMD2: is active in, IBA | located in, HDA PMID:14562095; IDA PMID:23222640; IEA
- IMD3: is active in, IBA | located in, HDA PMID:11914276; HDA PMID:14562095; IDA PMID:23222640; IEA
- IMD4: is active in, IBA | located in, HDA PMID:14562095; IDA PMID:23222640; IEA
- IME4 (mRNA (N6-adenosine)-methyltransferase): located in, IDA PMID:24269006; IEA
- IML2: located in, HDA PMID:14562095; IEA
- IMP21: located in, HDA PMID:14562095
- INM1 (inositol monophosphate 1-phosphatase INM1): is active in, IBA | located in, HDA PMID:14562095; IEA
- INN1: located in, HDA PMID:11914276; HDA PMID:14562095
- INO1: is active in, IBA | located in, HDA PMID:14562095; IDA PMID:8813765; IEA
- INP2: located in, HDA PMID:14562095
- INP51: is active in, IBA | located in, IDA PMID:17452534
- INP52: is active in, IBA | located in, IDA PMID:11094088
- INP53: is active in, IBA | located in, IDA PMID:11094088; IEA
- IPL1: located in, HDA PMID:22842922
- IPP1: located in, HDA PMID:14562095; IEA
- IQG1 (Iqg1p): located in, HDA PMID:22842922
- IRA2: located in, HDA PMID:14562095; IEA
- IRC15: located in, HDA PMID:14562095; IEA
- IRC21: is active in, IBA | located in, HDA PMID:14562095
- IRC24: located in, HDA PMID:14562095
- IRC25: located in, IDA PMID:17707236
- IRC4 (Irc4p): located in, HDA PMID:14562095; IEA
- IRC7: is active in, IDA PMID:25871637
- IRR1: located in, IDA (existence overlaps mitotic G1 phase) PMID:28077952
- IST1: located in, IDA PMID:18032584; IEA
- IWR1: is active in, IBA | located in, HDA PMID:14562095; IDA PMID:19679657; IDA PMID:21504834; HDA PMID:22842922; 1 more
- IZH4: located in, HDA PMID:22842922
- JHD2: located in, HDA PMID:14562095
- JJJ1: is active in, IBA | located in, HDA PMID:14562095; IDA PMID:20368619
- JJJ2: is active in, IBA | located in, HDA PMID:14562095; IEA
- JJJ3: located in, HDA PMID:14562095; IEA
- JLP2: located in, HDA PMID:14562095; IEA
- JSN1: located in, IDA PMID:23222640
- KAE1 (tRNA N6-adenosine threonylcarbamoyltransferase): is active in, IBA | located in, HDA PMID:14562095; IEA
- KAP104: is active in, IBA | located in, EXP PMID:8849456; IEA
- KAP114: located in, IDA PMID:10385521; HDA PMID:22842922; IEA
- KAP120: located in, IDA PMID:10684247; IEA
- KAP122: located in, IDA PMID:10684247
- KAP123: is active in, IBA | located in, IDA PMID:10684247; IDA PMID:9238021; EXP PMID:9321403; IEA
- KAP95: is active in, IBA | located in, IDA PMID:10684247; EXP PMID:9321403; IEA
- KAR4 (Kar4p): located in, HDA PMID:14562095; IEA
- KAR9: located in, IDA PMID:26906737
- KCS1: is active in, IBA | located in, HDA PMID:14562095; IEA
- KEI1: located in, HDA PMID:14562095
- KEL1: is active in, IMP PMID:34965431 | located in, HDA PMID:11914276
- KEL3: located in, HDA PMID:14562095
- KES1 (oxysterol-binding protein KES1): located in, HDA PMID:14562095; IDA PMID:8978672; IEA
- KIC1: is active in, IBA | located in, HDA PMID:14562095
- KKQ8: located in, HDA PMID:14562095; IDA PMID:22289182; IEA
- KNS1: located in, IDA PMID:22364741
- KRE29 (Smc5-Smc6 complex subunit KRE29): located in, HDA PMID:14562095; IEA
- KRS1 (lysine--tRNA ligase KRS1): is active in, IBA | located in, IDA PMID:330225; IEA
- KSP1: is active in, IBA | located in, IDA PMID:18417610; HDA PMID:22842922
- KTI11: located in, HDA PMID:14562095; IDA PMID:18627462; IEA
- KTI12: located in, IDA PMID:12139626; IEA
- KTR3: located in, HDA PMID:22842922
- LAM6: located in, HDA PMID:14562095
- LAP2: located in, HDA PMID:14562095; IEA
- LAP3: is active in, IBA | located in, HDA PMID:11914276; HDA PMID:14562095; IDA PMID:19061865; IDA PMID:9584198; 1 more
- LAS1: located in, IDA PMID:22083961
- LAS17: is active in, IBA | located in, HDA PMID:11914276; IDA PMID:22973053
- LDB17: located in, HDA PMID:14562095; IEA
- LDB19: is active in, IBA | located in, HDA PMID:14562095; IDA PMID:18976803; IEA
- LDS2 (Lds2p): located in, HDA PMID:14562095
- LEA1 (U2 snRNP complex subunit LEA1): located in, HDA PMID:11914276
- LEM3: located in, HDA PMID:11914276
- LEU4: located in, HDA PMID:11914276; HDA PMID:14562095; IDA PMID:3275644; IEA
- LIA1: located in, HDA PMID:14562095; IEA
- LMO1: located in, HDA PMID:14562095; IEA
- LNP1: located in, HDA PMID:14562095
- LOA1: located in, HDA PMID:11914276
- LOC1: located in, HDA PMID:22842922
- LOG1: located in, HDA PMID:14562095
- LOS1: is active in, IBA | located in, EXP PMID:17544521; IDA PMID:18045534; IEA
- LOT5: located in, HDA PMID:14562095; IEA
- LOT6 (flavin-dependent quinone reductase): located in, HDA PMID:14562095; IEA
- LRG1: is active in, IBA | located in, HDA PMID:14562095; IEA
- LSB1: located in, HDA PMID:11914276; HDA PMID:14562095; HDA PMID:22842922; IDA PMID:23577202; 1 more
- LSB3: located in, HDA PMID:14562095; IEA
- LSB5: located in, IDA PMID:18298676
- LSB6: located in, HDA PMID:11914276
- LSG1: located in, IDA PMID:12773575; IEA
- LSM1 (Lsm1p): located in, EXP PMID:10761922; IDA PMID:18029398; HDA PMID:22842922; IDA PMID:23706738; 1 more
- LSM12: located in, HDA PMID:14562095; HDA PMID:22842922; IEA
- LSM2: located in, HDA PMID:22842922; IEA
- LSM3: located in, HDA PMID:22842922; IEA
- LSM4: located in, EXP PMID:15075370; HDA PMID:22842922; IEA
- LSM5 (RNA-binding protein LSM5): located in, EXP PMID:15075370; IEA
- LSM7: located in, IDA PMID:18029398; HDA PMID:22842922; IEA
- LSO1: located in, IDA PMID:26450372; IEA
- LSO2: located in, IDA PMID:26450372; IEA
- LSP1: located in, HDA PMID:11914276; HDA PMID:14562095
- LST4 (Lst4p): located in, IDA PMID:26387955; IEA
- LST7: located in, IDA PMID:26387955
- LTO1: located in, HDA PMID:14690591
- LTP1: located in, HDA PMID:14562095; EXP PMID:7629177; IEA
- LTV1: located in, HDA PMID:14562095; IDA PMID:16888326; IEA
- LYS1: is active in, IBA | located in, HDA PMID:11914276; IEA
- LYS2 (L-aminoadipate-semialdehyde dehydrogenase): located in, NAS PMID:3928261
- LYS5 (holo-): located in, TAS PMID:3928261
- LYS9: is active in, IBA | located in, HDA PMID:11914276; HDA PMID:14562095
- MAF1: located in, IDA PMID:16762835; IDA PMID:19574957; IDA PMID:19684113; IEA
- MAG2: located in, HDA PMID:14562095; IEA
- MAK10: located in, HDA PMID:14562095; IEA
- MAP2: is active in, IBA | located in, HDA PMID:14562095; IEA
- MBF1: is active in, IDA PMID:39566505 | located in, IEA
- MCM2: located in, IDA PMID:10704410; HDA PMID:22842922; IDA PMID:8224843
- MCM3: located in, IDA PMID:10704410; HDA PMID:11914276; IDA PMID:8224843
- MCM4: located in, IDA PMID:10559985; IDA PMID:10704410
- MCM5: located in, IDA PMID:2279699
- MCM6: located in, IDA PMID:10704410
- MCM7: located in, IDA PMID:10704410; IDA PMID:7708676; IEA
- MDE1: is active in, IBA | located in, HDA PMID:14562095; IEA
- MDG1: is active in, IBA | located in, HDA PMID:22842922
- MDH2 (malate dehydrogenase MDH2): is active in, IBA | located in, HDA PMID:11914276; IEA
- MDM1: located in, HDA PMID:22842922; IEA
- MDM12: located in, HDA PMID:22842922
- MDM34: located in, HDA PMID:14562095
- MDM35: located in, HDA PMID:14562095; IEA
- MDM36 (Mdm36p): located in, IDA PMID:20505073
- MDR1: located in, IDA PMID:12807768; IEA
- MDS3: located in, HDA PMID:11914276; HDA PMID:14562095; IEA
- MDY2: located in, HDA PMID:11914276; HDA PMID:14562095
- MES1 (methionine--tRNA ligase MES1): located in, IDA PMID:3905796; IEA
- MET10: located in, NAS PMID:6751400
- MET14: located in, HDA PMID:14562095
- MET16: located in, IC PMID:3060034
- MET17: is active in, IBA | located in, HDA PMID:11914276; IEA
- MET18: located in, HDA PMID:14562095
- MET2: is active in, IBA | located in, HDA PMID:11914276; EXP PMID:14562095; IEA
- MET3: located in, HDA PMID:14562095; IEA
- MET30: located in, EXP PMID:14660673; IEA
- MET31: located in, HDA PMID:11914276; IEA
- MET32: located in, HDA PMID:14562095; IEA
- MET5: located in, HDA PMID:14562095; NAS PMID:6751400; IEA
- MET6: located in, HDA PMID:14562095
- MET7: is active in, IBA | located in, IDA PMID:10775416; IEA
- MEU1: located in, IDA PMID:8807288; IEA
- MEX67: located in, IDA PMID:10684247; IEA
- MFG1: located in, HDA PMID:14562095
- MFI2: is active in, IBA | located in, HDA PMID:14562095; IEA
- MGS1: located in, HDA PMID:14562095; HDA PMID:22842922
- MHO1: located in, HDA PMID:14562095; IDA PMID:22412880; IEA
- MHT1: located in, HDA PMID:14562095; IEA
- MIC19: located in, HDA PMID:14562095
- MIG1: is active in, IBA | located in, HDA PMID:11914276; IDA PMID:17237508; IDA PMID:9285828
- MIH1: is active in, IBA | located in, HDA PMID:14562095
- MIS1: is active in, RCA
- MIT1: located in, HDA PMID:14562095; IEA
- MIX14: located in, HDA PMID:14562095
- MIX17: located in, HDA PMID:14562095
- MIX23: located in, HDA PMID:14562095
- MIY2: located in, HDA PMID:14562095; IEA
- MIY3: located in, HDA PMID:14562095; IEA
- MKK1: located in, IDA PMID:12361575
- MKK2: located in, IDA PMID:12361575
- MKS1: is active in, IBA | located in, IDA PMID:10511541
- MKT1: located in, HDA PMID:14562095; HDA PMID:22842922
- MLF3: located in, HDA PMID:14562095; IDA PMID:16816427; IEA
- MLH1: located in, HDA PMID:14562095
- MLS1: is active in, IBA | located in, HDA PMID:11914276
- MMS2: located in, IDA PMID:10880451
- MMS21: located in, HDA PMID:14562095; IEA
- MNC1 (Mnc1p): is active in, IDA PMID:37239347
- MNE1: located in, HDA PMID:24390141
- MOB1: is active in, IBA | located in, HDA PMID:22842922; IEA
- MOD5: located in, EXP PMID:1850093; EXP PMID:1946403; EXP PMID:8139535; IEA
- MOT2 (CCR4-NOT core ubiquitin-protein ligase subunit MOT2): located in, IDA PMID:11889048; IEA
- MPT5: is active in, IBA | located in, HDA PMID:14562095; IDA PMID:20498834; HDA PMID:22842922; IEA
- MRA1: located in, EXP PMID:26928762; IEA
- MRI1: located in, HDA PMID:14562095; IEA
- MRL1: located in, HDA PMID:11914276
- MRN1: located in, HDA PMID:14562095; IDA PMID:23028530; IEA
- MRP8: located in, HDA PMID:14562095; IEA
- MRS6: located in, HDA PMID:22842922; IDA PMID:9202009
- MRT4: located in, EXP PMID:19789271; IEA
- MRX14: located in, HDA PMID:22842922
- MRX16: located in, HDA PMID:14562095; HDA PMID:22842922; IEA
- MRX18: is active in, IBA | located in, HDA PMID:14562095; IEA
- MSA1: located in, IDA PMID:19520826
- MSA2: located in, HDA PMID:14562095
- MSB1: located in, HDA PMID:22842922
- MSB3: is active in, IBA | located in, HDA PMID:22842922; IEA
- MSG5: is active in, IBA | located in, HDA PMID:14562095; IDA PMID:17952059; IDA PMID:17963515
- MSH3 (mismatch repair protein MSH3): located in, HDA PMID:14562095
- MSH6 (mismatch repair ATPase MSH6): located in, HDA PMID:22842922
- MSI1: is active in, IBA | located in, IDA PMID:11238915; IEA
- MSN1 (Msn1p): located in, HDA PMID:22842922
- MSN2: located in, HDA PMID:22842922; IEA
- MSN5 (karyopherin MSN5): is active in, IBA | located in, IDA PMID:17020589
- MSO1 (Mso1p): located in, HDA PMID:22842922
- MTC1: located in, HDA PMID:14562095; IEA
- MTC4: located in, HDA PMID:14562095; IEA
- MTE1: located in, HDA PMID:14562095; HDA PMID:22842922
- MTQ2: located in, HDA PMID:14562095; IEA
- MTR10: located in, HDA PMID:22842922; IDA PMID:9412460
- MUK1: located in, HDA PMID:14562095; IEA
- MUM2: located in, HDA PMID:14562095; IDA PMID:24269006; IEA
- MVD1: located in, HDA PMID:14562095
- MVP1: located in, IDA PMID:7862158; IEA
- MXR1 (peptide-methionine-S-sulfoxide reductase): is active in, IBA | located in, HDA PMID:14562095; IDA PMID:20799725
- MYG1: is active in, IBA | located in, HDA PMID:14562095
- NAB2 (mRNA-binding protein NAB2): is active in, IBA | located in, EXP PMID:11779864; IDA PMID:7962083; IEA
- NAB3: located in, IDA PMID:23222640
- NAB6: located in, HDA PMID:14562095; IEA
- NAM7: is active in, IBA | located in, HDA PMID:11914276; NAS PMID:1569946; HDA PMID:22842922; EXP PMID:7545033; 1 more
- NAM8: located in, IDA PMID:23222640; IEA
- NAP1: located in, EXP PMID:18086883; IDA PMID:30341817; IDA PMID:7622566; IEA
- NAS2: located in, IDA PMID:11489916
- NAT3: located in, HDA PMID:14562095; IEA
- NAT4 (N-terminal L-serine N(alpha)-acetyltransferase NatD): located in, HDA PMID:14562095; IEA
- NBA1: located in, HDA PMID:14562095; IDA PMID:18086883; IEA
- NBP2: located in, IDA PMID:14573466; IEA
- NBP35: located in, IDA PMID:15728363; IEA
- NCE102: located in, HDA PMID:11914276
- NCE103: is active in, IBA | located in, HDA PMID:11914276; HDA PMID:14562095; IEA
- NCS2 (Ncs2p): located in, HDA PMID:14562095; IEA
- NCW1: located in, HDA PMID:14562095
- NDD1: located in, EXP PMID:14562095; IEA
- NDL1: located in, HDA PMID:14562095
- NEL1 (GTPase-activating protein NEL1): located in, EXP PMID:24947508; IEA
- NEW1: located in, HDA PMID:14562095; IDA PMID:23222640; IEA
- NFI1: located in, HDA PMID:14562095
- NGL2: located in, IC PMID:12358428; IEA
- NGR1 (Ngr1p): located in, HDA PMID:11914276; HDA PMID:14562095
- NIF3: is active in, IBA | located in, HDA PMID:14562095; IDA PMID:17034789
- NIP1: located in, HDA PMID:11914276; IDA PMID:1332047; IEA
- NIP7: located in, IDA PMID:9271378; IEA
- NIT3: located in, HDA PMID:14562095
- NMA1: located in, HDA PMID:14562095; IEA
- NMD2: is active in, IBA | located in, NAS PMID:1569946; IDA PMID:16043493; IEA
- NMD4: located in, HDA PMID:14562095; HDA PMID:22842922; IEA
- NMD5: located in, HDA PMID:22842922; IDA PMID:9852143; IEA
- NNK1: is active in, IBA | located in, HDA PMID:11914276; IDA PMID:22289182; IEA
- NNR1: located in, HDA PMID:14562095; IEA
- NNR2: located in, HDA PMID:14562095; IEA
- NNT1: located in, HDA PMID:14562095; IEA
- NOB1: located in, IDA PMID:12588997; HDA PMID:22842922; IEA
- NOG1: located in, IDA PMID:31909713
- NOP15: located in, EXP PMID:11583614; IEA
- NOT3: located in, IDA PMID:11889048; IEA
- NOT5: located in, IDA PMID:11889048; IEA
- NPA3: located in, HDA PMID:14562095; IEA
- NPL3: is active in, IBA | located in, EXP PMID:14676199; IMP PMID:8675010; EXP PMID:9499403; IEA
- NPL4: located in, HDA PMID:22842922
- NPR1: located in, IDA PMID:17095607; IEA
- NPY1: located in, HDA PMID:11914276
- NRE1: located in, HDA PMID:11914276; HDA PMID:14562095; IEA
- NRK1: is active in, IBA | located in, HDA PMID:14562095
- NRM1: located in, HDA PMID:14562095; IEA
- NRP1: located in, HDA PMID:14562095; IEA
- NSE3: located in, HDA PMID:14562095; HDA PMID:22842922; IEA
- NST1: located in, HDA PMID:14562095; IEA
- NTF2: located in, EXP PMID:12065398; IEA
- NTH1: located in, HDA PMID:14562095; IEA
- NTH2: located in, HDA PMID:14562095; IEA
- NTO1: located in, HDA PMID:14562095; IEA
- NTR2: located in, HDA PMID:14562095; IEA
- NUP2: located in, IDA PMID:12065587
- OAF3: located in, HDA PMID:14562095; HDA PMID:22842922; IEA
- OAZ1: located in, IC PMID:15538383
- OCA1: located in, HDA PMID:14562095; IEA
- OCA2: is active in, IBA | located in, HDA PMID:14562095; IEA
- OCA4: located in, HDA PMID:14562095
- OCA5: located in, HDA PMID:14562095; IEA
- OCA6: located in, HDA PMID:14562095; IEA
- OLA1: is active in, IBA | located in, IDA PMID:10684247; IEA
- OPI10: located in, HDA PMID:14562095; IEA
- OPY1 (Opy1p): located in, HDA PMID:14562095; IDA PMID:22562153; IEA
- OPY2: located in, HDA PMID:11914276
- ORA1: is active in, HDA PMID:14562095 | located in, IEA
- OSH3: located in, IDA PMID:11408574; EXP PMID:12727870; EXP PMID:20008566; IEA
- OSH6: located in, IDA PMID:16096648; EXP PMID:16156791; IEA
- OSH7: located in, IDA PMID:16096648; IEA
- OSI1: is active in, IBA | located in, HDA PMID:14562095; IEA
- OSW2: is active in, IBA | located in, IDA PMID:15590821; HDA PMID:24390141; IEA
- OTU1: located in, HDA PMID:14562095; IEA
- OTU2: located in, HDA PMID:14562095
- OXP1: located in, HDA PMID:14562095; HDA PMID:22842922; IEA
- OXR1: located in, IDA PMID:38565737; IEA
- OYE2: located in, HDA PMID:14562095; IEA
- PAA1: is active in, IBA | located in, HDA PMID:14562095; IEA
- PAB1: located in, HDA PMID:11914276; IDA PMID:15630021; IDA PMID:15769879; IEA
- PAC1: is active in, IBA | located in, HDA PMID:11914276; IEA
- PAC10: is active in, IBA | located in, IDA PMID:9463374; IEA
- PAC11: located in, NAS PMID:23761070
- PAH1: located in, HDA PMID:14562095; IEA
- PAI3: located in, HDA PMID:14562095
- PAL1 (Pal1p): is active in, IBA | located in, HDA PMID:22842922
- PAL2: is active in, IBA | located in, HDA PMID:14562095; IEA
- PAN1: is active in, IBA | located in, IDA PMID:17967424
- PAN2: located in, HDA PMID:14562095; IEA
- PAN3: located in, HDA PMID:14562095; IEA
- PAN5: is active in, IBA | located in, HDA PMID:14562095
- PAN6: located in, HDA PMID:14562095; IEA
- PAR32: located in, HDA PMID:14562095; IDA PMID:26172854; IEA
- PAT1: located in, EXP PMID:10779343; HDA PMID:22842922; IDA PMID:23706738; IEA
- PAU5: located in, IDA PMID:18312373
- PBA1: located in, HDA PMID:14562095; IEA
- PBI2: located in, EXP PMID:1100120; HDA PMID:14562095; NAS PMID:9015301; EXP PMID:9159115; 1 more
- PBP1: located in, HDA PMID:11914276; HDA PMID:14562095; EXP PMID:15082763; HDA PMID:22842922; 1 more
- PBP2: is active in, IBA | located in, HDA PMID:14562095; HDA PMID:22842922; IDA PMID:23222640; HDA PMID:24390141
- PBP4: located in, HDA PMID:14562095; HDA PMID:22842922; IEA
- PBS2: is active in, IDA PMID:9755161 | located in, IDA PMID:9755161; IEA
- PBY1: located in, HDA PMID:14562095; HDA PMID:22842922; IEA
- PCM1 (phosphoacetylglucosamine mutase PCM1): located in, HDA PMID:11914276; HDA PMID:14562095; IEA
- PCS60: located in, HDA PMID:11914276; IEA
- PDC1: located in, HDA PMID:14562095; IEA
- PDC5: located in, HDA PMID:14562095; IEA
- PDC6: located in, HDA PMID:14562095; IEA
- PDE2 (3',5'-cyclic-nucleotide phosphodiesterase PDE2): located in, HDA PMID:14562095
- PDH1: located in, HDA PMID:14562095
- PDP3: located in, EXP PMID:22932476; IEA
- PDR16: located in, HDA PMID:11914276
- PDR17 (phosphatidylinositol transporter): located in, HDA PMID:11914276; EXP PMID:12869188; HDA PMID:14562095; IEA
- PDR3: located in, HDA PMID:11914276
- PDS1: located in, IDA PMID:19520826; IEA
- PEF1: located in, HDA PMID:14562095; EXP PMID:17640275; IEA
- PEP7: located in, HDA PMID:22842922; IDA PMID:9168472
- PEP8: located in, HDA PMID:22842922
- PEX18: located in, IDA PMID:9864360; IEA
- PEX19 (Pex19p): located in, EXP PMID:14562095; EXP PMID:16009135; EXP PMID:9418908
- PEX21 (Pex21p): located in, HDA PMID:22842922
- PEX22 (ubiquitin-protein transferase activating protein PEX22): located in, HDA PMID:24390141
- PEX34: located in, HDA PMID:14562095
- PEX7: located in, IDA PMID:9864360; IEA
- PEX9: located in, EXP PMID:27678487; IEA
- PFK1 (6-phosphofructokinase subunit alpha): located in, HDA PMID:11914276; EXP PMID:18313953; HDA PMID:22842922; IEA
- PFK2: located in, HDA PMID:11914276; EXP PMID:18313953; IEA
- PFK26: located in, IC PMID:1657152
- PFK27: located in, IC PMID:8861205
- PGK1: located in, HDA PMID:11914276; IDA PMID:27385335; IEA
- PGM1: located in, EXP PMID:14562095; IDA PMID:8385141; IEA
- PGM2: located in, IDA PMID:8385141; IEA
- PHA2: is active in, IBA | located in, HDA PMID:14562095; IEA
- PHM8: located in, HDA PMID:14562095
- PHO13: is active in, IBA | located in, HDA PMID:14562095
- PHO4: located in, IDA PMID:10320381; IEA
- PHO81 (Pho81p): located in, HDA PMID:14562095; HDA PMID:22842922; IEA
- PHO85: is active in, IBA | located in, EXP PMID:12455686; IEA
- PHO92: is active in, IBA | located in, IDA PMID:24206186
- PHR1: is active in, IBA | located in, HDA PMID:14562095
- PIG2: located in, HDA PMID:14562095
- PIH1: is active in, IBA | located in, HDA PMID:14562095; IEA
- PIL1: located in, HDA PMID:14562095
- PIN3: located in, HDA PMID:14562095; IDA PMID:23577202; IEA
- PIN4: is active in, IBA | located in, HDA PMID:14562095; IDA PMID:23222640; IEA
- PKC1: located in, IDA PMID:11545731
- PLP2: is active in, IBA | located in, IPI with STE4 PMID:10749875; IEA
- PMD1: located in, HDA PMID:14562095; IEA
- PMI40: located in, HDA PMID:14562095; IEA
- PML1: located in, HDA PMID:14562095; IEA
- PMS1: located in, HDA PMID:14562095
- PMU1: is active in, IBA | located in, HDA PMID:14562095; IEA
- PNC1: located in, IDA PMID:12736687; HDA PMID:22842922; IEA
- PNG1: located in, IDA PMID:11259433; IEA
- PNO1: located in, EXP PMID:12628929; EXP PMID:15037774; IEA
- PNP1: located in, IC PMID:17482543
- POC4: located in, HDA PMID:14562095; IDA PMID:17707236; IEA
- POF1: is active in, IBA | located in, IDA PMID:24759102; IEA
- POP2: located in, IDA PMID:11889048; IEA
- POR1: located in, HDA PMID:22842922
- PPG1: located in, HDA PMID:14562095
- PPH21: located in, HDA PMID:22842922
- PPH3: is active in, IBA | located in, HDA PMID:14562095; IEA
- PPM2: located in, HDA PMID:14562095; TAS; IEA
- PPN1: located in, EXP PMID:17009950; IEA
- PPQ1: is active in, IBA | located in, HDA PMID:14562095
- PPT1: located in, IDA PMID:12694636; IEA
- PPX1: is active in, IBA | located in, IDA PMID:7860598; IEA
- PPZ1: is active in, IBA | located in, HDA PMID:11914276
- PRC1 (carboxypeptidase C PRC1): located in, HDA PMID:11914276
- PRD1: located in, HDA PMID:14562095; HDA PMID:24390141; IDA PMID:8307027; IEA
- PRM15: located in, HDA PMID:14562095; IEA
- PRO1: located in, HDA PMID:14562095; IEA
- PRO2: located in, HDA PMID:11914276; HDA PMID:14562095
- PRO3: located in, IDA PMID:7009582
- PRP19 (E3 ubiquitin-protein ligase PRP19): is active in, IBA | located in, HDA PMID:11914276
